Organism: Homo sapiens
Source: GenCC gene-disease validity submissions

Genes (1):
- CHD8 (chromodomain helicase DNA binding protein 8): strong (autosomal dominant, Labcorp Genetics (formerly Invitae)) PMID:22495306 PMID:22495309; supportive (autosomal dominant, Orphanet) PMID:24998929 PMID:26789910

Disease: intellectual developmental disorder with autism and macrocephaly
Identifier: MONDO:0014017
